Phenotype: Viral meningitis
Species: Homo sapiens
Database: Human Phenotype Ontology gene annotations
Description: A meningitis caused by viral infection, with common causative organisms including herpes simplex virus, varicella-zoster virus, enterovirus, and CMV. A recurrent or chronic viral meningitis (particularly chronic enteroviral meningoencephalitis) can be a manifestation of unusual susceptibility to infection.
Identifier: HP:5210216
Parent terms: is a Meningitis; is a Unusual viral infection
Child terms with annotated genes: EBV meningitis (1)

Genes with this phenotype in their diseases (1):
- IKBKG (inhibitor of nuclear factor kappa B kinase regulatory subunit gamma): ectodermal dysplasia and immunodeficiency 1 (OMIM:300291, 1/1)

Further genes annotated to more specific terms (1):
CD27
